Organism: Drosophila melanogaster
Source: Gene Ontology annotations
Aspect: cellular component
Evidence codes: IBA biological aspect of ancestor

Genes annotated directly (1):
- Pi3K92E: part of, IBA

Further genes annotated to more specific terms (6):
Atg14, Atg6, Pi3K21B, Pi3K59F, Uvrag, Vps15

GO term: phosphatidylinositol 3-kinase complex
A protein complex capable of phosphatidylinositol 3-kinase activity and containing subunits of any phosphatidylinositol 3-kinase (PI3K) enzyme. These complexes are divided in three classes (called I, II and III) that differ for their presence across taxonomic groups and for the type of their constituents. Catalytic subunits of phosphatidylinositol 3-kinase enzymes are present in all 3 classes; regulatory subunits of phosphatidylinositol 3-kinase enzymes are present in classes I and III; adaptor proteins have been observed in class II complexes and may be present in other classes too.
Identifier: GO:0005942
Synonyms: 1-phosphatidylinositol 3-kinase complex; phosphoinositide 3-kinase complex; PI3K complex
Parent terms: is a transferase complex, transferring phosphorus-containing groups; is a membrane protein complex; part of extrinsic component of membrane
Child terms with annotated genes: phosphatidylinositol 3-kinase complex, class III (5); phosphatidylinositol 3-kinase complex, class I (2)
